Phenotype: increased glutathione level during G0
Species: Schizosaccharomyces pombe
Database: PomBase single-locus phenotype annotations
Description: A cell phenotype in which the amount of glutathione measured in a cell is higher than normal when the cell is in G0 phase.
Identifier: FYPO:0003872
Synonyms: increased glutathione level during cell quiescence; increased glutathione level during quiescence
Parent terms: is a increased level of substance in cell during G0

Genes whose perturbation gives this phenotype (2):
- rpn12 (proteasome regulatory particle lid subunit RPN12): mts3-1 (unknown, Not assayed or wild type, Substance quantification) PMID:20133687
- pts1 (proteasome core particle subunit beta 5): pts1-732 (unknown, Not assayed or wild type, Substance quantification) PMID:20133687
